Organism: Homo sapiens
Source: DSigDB
Evidence: approved drug, PubChem bioassay activity

Targets (23):
- TDP1 (tyrosyl-DNA phosphodiesterase 1): Potency 12.9953 uM; Potency 16.3601 uM
- KCNQ1 (potassium voltage-gated channel subfamily Q member 1)
- NR3C2 (nuclear receptor subfamily 3 group C member 2)
- BAP1 (BRCA1 associated deubiquitinase 1)
- NFKB1 (nuclear factor kappa B subunit 1)
- RELA (RELA proto-oncogene, NF-kB subunit)
- CACNA1D (calcium voltage-gated channel subunit alpha1 D)
- NR1H4 (nuclear receptor subfamily 1 group H member 4): IC50 4.96 uM; Ratio Potency (uM) 26.6011 uM
- NFE2L2 (NFE2 like bZIP transcription factor 2): Ratio Potency (uM) 23.7083 uM
- CYP2C9 (cytochrome P450 family 2 subfamily C member 9): IC50 4.5795 uM
- PTGER2 (prostaglandin E receptor 2)
- AHR (aryl hydrocarbon receptor): Potency 1.8834 uM
- CTSB (cathepsin B)
- NR3C1 (nuclear receptor subfamily 3 group C member 1): Potency 10.6822 uM
- RAPGEF4 (Rap guanine nucleotide exchange factor 4): Potency 44.6684 uM
- CACNA1C (calcium voltage-gated channel subunit alpha1 C)
- GPR55 (G protein-coupled receptor 55)
- CACNA1F (calcium voltage-gated channel subunit alpha1 F)
- CACNA1S (calcium voltage-gated channel subunit alpha1 S)
- GMNN (geminin DNA replication inhibitor): Potency 1.122 uM; Potency 4.1095 uM; Potency 11.2202 uM; Potency 18.3564 uM
- PRKN (parkin RBR E3 ubiquitin protein ligase): Potency 2.5929 uM
- ADORA3 (adenosine A3 receptor): IC50 1.057 uM
- ESR1 (estrogen receptor 1): Potency 10.6717 uM

Compound: felodipine
